Organism: Homo sapiens
Source: Harmonizome dataset CCLE Cell Line Gene Expression Profiles
Set type: cell line
Association: gene-cell line associations by differential expression of gene across cell lines
Measurement: gene expression by microarray

High expression (306):
NUP107, KY, EIF4ENIF1, APOL1, APOL2, UBTD1, ABCB8, YWHAH, HSPA12A, SLC35E3, LOC339807, IL22, HPS6, ISY1, PMM1, FIBCD1, TMEM239, CEACAM19, NLRP13, AMZ1, HIF1AN, NCS1, UROC1, CST9, HSF2BP,
PPP1R37, SAXO6, ZNRF4, ZDHHC8, PTPRJ, LRRC3, CXXC5, LOC100507487, NSDHL, TBC1D20, GUCA1C, MYH13, AGPAT4, SLC2A6, CGNL1, MRPL37, CLEC4E, ARL4C, CRYAA, MRPL43, DENND10P1, QPRT, MICOS13, CRYZ, POLR3H,
GPT, TMEM250, PRXL2C, STK32C, LLGL1, ZNF345, SPMAP2, MRGBP, SPECC1, TOMM22, PES1, PDXK, ADM2, EXOSC1, FDPS, ZFP30, KCP, GUCD1, ABTB2, ADGRB1, BABAM1, NEUROG1, HOGA1, HIGD1B, RETREG2,
MMS19, TRMO, MAP3K4, PFDN1, PFKP, AMDHD2, CHRNA4, CFAP410, NDOR1, GLRX3, AGRP, RPL13A, GAL3ST1, ZNF320, SLC5A8, UAP1L1, MTNR1B, ZBED10P, MATN4, TTC12, STGC3, ZNF408, ZNF414, SPRN, ZC3H7B,
SIK1, PLIN2, CC2D1B, MED22, SHMT1, ZNF503, LIMK1, ZDHHC16, CSF2, ZNF479, PITPNM3, LRRC8E, CCER1, INSIG1, PSPN, MTG1, ATRNL1, ZNF587, SSNA1, LOC100506813, RBX1, SLC6A7, ACTG1, LHX1, CTDNEP1,
TMUB2, BPIFA3, SIRPA, AVPR1B, NEURL3, PKD2L1, IL26, TLR8-AS1, CAMKK1, PIAS4, TLE1, TNP1, LFNG, BARHL1, LOC100129476, MDM2, CRCP, ACAT2, PI4K2A, AA06, ICOSLG, LZTS2, CHCHD2, LOC100128374, C19orf25,
PHOSPHO1, TSSK1B, PTDSS2, STK11, THG1L, MAGEB2, WFIKKN1, PRPS1, TRAV12-3, TSPAN17, PLIN3, MRPS7, FRMD1, JAK1, NIPAL4, RPL23, BORCS6, COL7A1, KRT222, GNA12, TNFAIP6, TM4SF18, CDK9, EBP, LOC100288123,
ZNF446, MPST, PGLYRP1, TNIP1, MN1, PBX3, MAP1LC3C, AP3D1, ZNF608, SSPOP, ZNF865, AP5Z1, ABHD16B, ZACN, ARHGAP35, ATG2A, LRRC75B, RAB42, SPATA31E1, DGCR5, SPACA4, WSCD1, TPGS1, HARS1, CEP89,
ZNF555, SNF8, APOA5, FHIP2A, LRRC45, HOXA3, NFKBIZ, KCNK4, NRIP2, ADAMTS16, FUT2BP, DNAJC27-AS1, BICC1, PRM2, MIP, IHO1, TRAPPC5, FAM99B, SSTR4, KCNQ1OT1, TSPO, GALNT14, ENPEP, MMD2, KCTD17,
OR8D1, ARFGAP1, HS3ST3A1, SLC25A1, NEUROG3, TUBA8, CYP17A1, TMEM160, ENDOV, OR1F2P, SLC38A12, LENEP, FAM50A, LOC643923, WDR38, UMPS, CLCNKB, EVI5L, CFAP100, PREX2, PISD, PSG5, SPNS2, SDF2, DSCR10,
TIAM2, GPC4, VPS18, PDZK1IP1, STPG4, PAGE5, ZSCAN5A, UBAP1, GGTLC1, SIGLEC9, PIGQ, LINC00313, RGS3, ELP4, GCGR, MNS1, TUT1, MED15, TIMD4, DHCR24, SQSTM1, ADRA1B, PLCB3, CUL9, TRBV7-8,
MRM1, GALR3, PPRC1, ZNF850, GNLY, CRYBB3, NEK6, TSR3, TMEM190, TRIM56, MRPL28, PLCH2, DNAAF8, CYRIA, SUPT5H, MIR1-1HG, JOSD1, PDLIM2, ANKS3, GPR50, DNAJB13, PSORS1C3, POLL, CLK3, F2,
ACLY, SLC25A47, MPP1, LOC100505515, IDH3B, IGSF1

Low expression (282):
RIMOC1, PALS1, VPS4A, TAF1L, HIF1A, NEB, CLIC2, RLN3, IL12RB2, CNMD, TAS2R16, OR8G2P, FLJ32955, RIOK3, LOC100507461, ZNF274, GPR18, LRRC72, CYP2C9, CDR1, MAN1A2, TDRD1, PLA2G7, ZNF583, DBIL5P2,
C6, SLC35D4, BRIX1, CHRNA9, RBMXL1, CAAP1, MRPS21, PCDH8, ADIPOR1, DIRC1, TMEM161B, USP38, CYYR1, C9orf152, OTUD4, CNOT1, VIPAS39, GPR3, BLOC1S1, MNX1, PLAA, C18ORF21, BPIFA4P, C5, FAM9B,
HNRNPUL1, LATS1, MDGA2, LOC113230, PRKCSH, TRIM58, ENTPD5, PI15, FIBIN, TAS2R10, ZMYND12, LRTM3, LOC100128554, TLE3, HERC3, APPL2, GDPD3, LOC100506207, GDAP2, SCG3, MAML3, AADAC, ERCC6L2, NEMP2, RAD17,
DCAF17, PRMT9, SPRR2A, CAPN7, LONP2, FBXO4, SRPRA, LY6S-AS1, RMC1, PCDHB1, FSCN3, ST6GALNAC3, PRSS3, RALGAPA1, THPO, TRAPPC13, SNRK, CETN1, CLC, TEX26, RAPGEF4, PTPN9, PRR15L, GNL2, CLEC14A,
RGN, VPS52, HCCAT5, LOC729506, FER1L5, KIF21B, ATG10, C1orf210, SLAMF6, MYCBP2, VAC14, USP44, THTPA, EXOSC10, RABGGTA, SNHG8, OPRPN, MTTP, CD8A, C20orf202, INSM1, NMB, ZNF24, ZNF329, COX6B2,
SNORC, VHL, ELAVL2, CAMKMT, SLC7A6, LRIF1, CD200, CENPT, PMF1, NME9, IFT74, METTL4, SUGT1P3, SRFBP1, SLC7A6OS, RFX6, REM2, SERPINA4, PCDHB5, FAM167A-AS1, LMAN1, TRIM23, OGN, TTC9, R3HDM2,
SELENOF, GARIN5B, SULT1A1, LRRCC1, NUP58, C5orf22, LOC400655, RNF138, PCGF1, SPAM1, MROH2A, ADAM29, BBLN, LOC100507140, GPBP1, TIPARP-AS1, TAS2R38, TDRD6, PCDHB4, ISM2, MAK, LOC100506974, DICER1, KLHL32, ARG2,
TRAV27, C3orf18, ZNF718, ARGLU1-DT, CD69, OR2C3, DBT, RAD1, ACVR1C, ATP13A4, USP10, CCDC178, ST18, LRRC39, MYL1, BPNT1, LINC00901, NIT1, ACTMAP, ZFP36L2, FKBP2, ADGRL3, STRN4, NCOA2, IQGAP2,
VPS11, NR4A2, AAAS, GIMAP6, TMPRSS3, DNAJC3, OR5V1, FEM1B, SEPSECS, CD1A, ZNF397, RAB5A, TIMP4, TRAJ41, DMRT1, GTPBP2, MAML2, RMI2, COL1A2, ATP1B2, RFESD, MAGEC1, HINT3, CLCA4, B2M,
WNT2, PLXNA2, TRAPPC6B, PRR12, CTBS, VAMP2, PPP2R1A, SMCO3, ZMYM6, ZNF717, LINC00324, TAPT1, NT5C1B, MAZ, AKR1D1, TRAPPC1, FOXR2, PMCHL1, KRT86, KRT6A, RAD18, BLTP1, PRMT5-AS1, TMEM100, TRIM67,
LOC100507389, ZNF513, KCNV1, ATF6, SETMAR, HECW1, SERPINB3, ZNF19, LOC100506122, RBL2, CCR1, ALOX12, UTP23, EMILIN3, H2AC15, EPM2A, DDOST, FPR3, VPS33A, ZNF687, SOS2, RFWD3, ALDH9A1, ZNF385A, CCL28,
OR7C1, CD9, ACTR3B, KCND2, BDP1, BANF1, CTNNA2

Gene set: UOK101
cell line derived from kidney (Cancer Cell Line Encyclopedia)
